# BL3924 (PPP3CA)

Organism: Homo sapiens
Source: Harmonizome dataset NURSA Protein Complexes
Set type: protein complex
Association: protein-protein complex associations by identification of protein in complex recovered using IP-MS
Measurement: protein complex by immuno-precipitation followed by mass spectrometry

Genes (45):
EIF4A2 RUVBL2 PPP3R1 UBA52 DCD RCAN1 HSPA5 EEF1A1 CDCA5 PPP3R2 ATF7IP EEF1G DDX39A PPP3CA B3GLCT EEF1A2 TOP2A HNRNPK LMNA UBR5 TUBB TUBB4B ARMC7 SQSTM1 SYNE1
HSPA6 DYNC1H1 HSP90AA1 TUBA3E HSPA8 HSPA2 TUBB2A SNX8 HSP90AB1 TUBB6 RBBP7 OGT TUBA1C USP25 NFATC3 CALM1 SAR1A PPP1R16B AHNAK RFC4
